metallopeptidase activity
Sus scrofa, Gene Ontology annotations

Catalysis of the hydrolysis of peptide bonds by a mechanism in which water acts as a nucleophile, one or two metal ions hold the water molecule in place, and charged amino acid side chains are ligands for the metal ions.

Identifier: GO:0008237
Parent terms: is a peptidase activity
Child terms with annotated genes: metalloendopeptidase activity (109); metalloexopeptidase activity (57); metal-dependent deubiquitinase activity (9)
Aspect: molecular function
Evidence codes: IBA biological aspect of ancestor; IEA electronic annotation; ISS sequence or structural similarity

Genes annotated directly (4):
- ACE (angiotensin I converting enzyme): enables, IEA; IBA
- ACE2 (angiotensin converting enzyme 2): enables, IEA; IBA
- ADAM17 (ADAM metallopeptidase domain 17): enables, IEA; ISS
- LOC100515049: enables, IEA; IBA

Genes annotated directly: enables, IEA (109):
- ERAP2 (endoplasmic reticulum aminopeptidase 2)
- ECEL1 (endothelin converting enzyme like 1)
- ADAMTS9 (ADAM metallopeptidase with thrombospondin type 1 motif 9)
- ADAMTS18 (ADAM metallopeptidase with thrombospondin type 1 motif 18)
- MMP13 (matrix metallopeptidase 13)
- MMP19 (matrix metallopeptidase 19)
- MMP3 (matrix metallopeptidase 3)
- ASTL (astacin like metalloendopeptidase)
- A0A5G2RA26
- MIPEP (mitochondrial intermediate peptidase)
- ADAM10 (ADAM metallopeptidase domain 10)
- DPP3 (dipeptidyl peptidase 3)
- F1RJL7
- RNPEP (arginyl aminopeptidase)
- PAPPA (pappalysin 1)
- ADAM28 (ADAM metallopeptidase domain 28)
- MMP16 (matrix metallopeptidase 16)
- MMP1 (matrix metallopeptidase 1)
- MMP23 (matrix metallopeptidase 23)
- A0A287BNZ6
- ADAMTS3 (ADAM metallopeptidase with thrombospondin type 1 motif 3)
- MMEL1 (membrane metalloendopeptidase like 1)
- LTA4H (leukotriene A4 hydrolase)
- AMZ2 (archaelysin family metallopeptidase 2)
- ADAM12 (ADAM metallopeptidase domain 12)
- AMZ1 (archaelysin family metallopeptidase 1)
- LNPEP (leucyl and cystinyl aminopeptidase)
- ADAM23 (ADAM metallopeptidase domain 23)
- MMP9 (matrix metallopeptidase 9)
- ADAM15 (ADAM metallopeptidase domain 15)
- ADAMTS6 (ADAM metallopeptidase with thrombospondin type 1 motif 6)
- ADAM2 (ADAM metallopeptidase domain 2)
- A0A287AE08
- TRHDE (thyrotropin releasing hormone degrading enzyme)
- ADAM30 (ADAM metallopeptidase domain 30)
- MMP7 (matrix metallopeptidase 7)
- ADAM33 (ADAM metallopeptidase domain 33)
- AFG3L2 (AFG3 like matrix AAA peptidase subunit 2)
- ANPEP (alanyl aminopeptidase, membrane)
- ERAP1 (endoplasmic reticulum aminopeptidase 1)
- ADAMTS20 (ADAM metallopeptidase with thrombospondin type 1 motif 20)
- RNPEPL1 (arginyl aminopeptidase like 1)
- ADAMTS17 (ADAM metallopeptidase with thrombospondin type 1 motif 17)
- A0A4X1THN6
- MMP15 (matrix metallopeptidase 15)
- TLL2 (tolloid like 2)
- MMP14 (matrix metallopeptidase 14)
- ADAM9 (ADAM metallopeptidase domain 9)
- ECE2 (endothelin converting enzyme 2)
- TLL1 (tolloid like 1)
- MMP17 (matrix metallopeptidase 17)
- ADAMTS4 (ADAM metallopeptidase with thrombospondin type 1 motif 4)
- ADAM18 (ADAM metallopeptidase domain 18)
- MEP1B (meprin A subunit beta)
- ADAMTS13 (ADAM metallopeptidase with thrombospondin type 1 motif 13)
- LOC100049687
- ADAM21 (ADAM metallopeptidase domain 21)
- BMP1 (bone morphogenetic protein 1)
- A0A8W4FPD2
- ENPEP (glutamyl aminopeptidase)
- ADAM11 (ADAM metallopeptidase domain 11)
- MMP20 (matrix metallopeptidase 20)
- ADAMTS16 (ADAM metallopeptidase with thrombospondin type 1 motif 16)
- ADAM3A
- PAPPA2 (pappalysin 2)
- KEL (Kell metallo-endopeptidase)
- A0A287AJR1
- NPEPPS (aminopeptidase puromycin sensitive)
- ADAMTS15 (ADAM metallopeptidase with thrombospondin type 1 motif 15)
- ADAM29 (ADAM metallopeptidase domain 29)
- MEP1A (meprin A subunit alpha)
- MMP12 (matrix metallopeptidase 12)
- MME (membrane metalloendopeptidase)
- ADAM7 (ADAM metallopeptidase domain 7)
- MMP24 (matrix metallopeptidase 24)
- MMP8 (matrix metallopeptidase 8)
- ADAMTS7 (ADAM metallopeptidase with thrombospondin type 1 motif 7)
- MMP28 (matrix metallopeptidase 28)
- LOC110256875
- ADAMTS5 (ADAM metallopeptidase with thrombospondin type 1 motif 5)
- LVRN (laeverin)
- BRCC3 (BRCA1/BRCA2-containing complex subunit 3)
- F1S4A3
- A0A5G2QTR7
- PHEX (phosphate regulating endopeptidase X-linked)
- NLN (neurolysin)
- ADAM20 (ADAM metallopeptidase domain 20)
- ADAMTS1 (ADAM metallopeptidase with thrombospondin type 1 motif 1)
- MMP2 (matrix metallopeptidase 2)
- ECE1 (endothelin converting enzyme 1)
- ADAMDEC1 (ADAM like decysin 1)
- MMP11 (matrix metallopeptidase 11)
- THOP1 (thimet oligopeptidase 1)
- ADAMTS8 (ADAM metallopeptidase with thrombospondin type 1 motif 8)
- ADAMTS2 (ADAM metallopeptidase with thrombospondin type 1 motif 2)
- ADAMTS14 (ADAM metallopeptidase with thrombospondin type 1 motif 14)
- ADAMTS19 (ADAM metallopeptidase with thrombospondin type 1 motif 19)
- COPS5 (COP9 signalosome subunit 5)
- MMP27 (matrix metallopeptidase 27)
- MMP25 (matrix metallopeptidase 25)
- ADAM8 (ADAM metallopeptidase domain 8)
- ADAMTS10 (ADAM metallopeptidase with thrombospondin type 1 motif 10)
- I3L6Z4
- ADAMTS12 (ADAM metallopeptidase with thrombospondin type 1 motif 12)
- ADAM32 (ADAM metallopeptidase domain 32)
- ADAM22 (ADAM metallopeptidase domain 22)
- LOC110258345 (disintegrin and metalloproteinase domain-containing protein 20-like)
- ADAM19 (ADAM metallopeptidase domain 19)
- ZMPSTE24 (zinc metallopeptidase STE24)

Further genes annotated to more specific terms (62):
A0A287B822, A0A8W4FBF8, AGBL1, AGBL2, AGBL3, AGBL5, AGTPBP1, ATP23, CNDP1, CNDP2, CPA1, CPA2, CPA6, CPB1, CPB2, CPD, CPE, CPM, CPN1, CPO, CPQ, CPXM1, CPXM2, CPZ, DNPEP,
DPEP1, DPEP2, EIF3F, EIF3H, ERMP1, FOLH1B, IDE, LAP3, LMLN, LOC100513961, MATCAP1, MBTPS2, METAP1, METAP1D, METAP2, MPND, MYSM1, NAALAD2, NRDC, NUDT16, OMA1, PEPD, PMPCA, PMPCB, PSMD14,
RCE1, SPG7, SPRTN, STAMBP, STAMBPL1, TRABD2B, UQCRC2, VASH1, XPNPEP1, XPNPEP2, XPNPEP3, YBEY
